OR51E1 (Homo sapiens): relations recorded in curated interaction databases

OR51E1 interacts with BRAF (BioGRID) [PMID 33961781]; KCTD17 (IntAct/BioGRID) [PMID 32296183]; KIAA1549 (BioGRID) [PMID 33961781].